Relations of Homo sapiens YWHAQ in curated interaction databases, through Pathway Commons (part 1 of 2)

YWHAQ interacts with AAK1 (IntAct/BioGRID) [PMID 36931259]; AAR2 (BioGRID) [PMID 28515276]; AARS2 (BioGRID) [PMID 15161933]; AASS (IntAct/BioGRID) [PMID 36931259]; ABHD10 (DIP) [PMID 26455799]; ABI1 (IntAct/BioGRID) [PMID 36931259]; ABL1 (IntAct/BioGRID/HPRD) [PMID 15696159, 16888623, 22649097, 25852190, 36931259]; ABL2 (IntAct/BioGRID) [PMID 36931259]; ABLIM1 (IntAct/BioGRID) [PMID 28514442, 33961781, 36931259]; ACACA (IntAct/BioGRID) [PMID 36931259]; ACE2 (BioGRID) [PMID 36057605]; ACSL4 (BioGRID) [PMID 15161933]; ACTA2 (BioGRID) [PMID 20618440]; ACTB (BioGRID) [PMID 20618440, 35831314]; ACTG1 (BioGRID) [PMID 20618440]; ACTN2 (BioGRID) [PMID 20618440]; ACTR2 (BioGRID) [PMID 35271311]; ADAM22 (IntAct) [PMID 16868027]; ADCK2 (BioGRID) [PMID 15324660]; ADORA3 (BioGRID) [PMID 15324660]; ADRB2 (IntAct/BioGRID) [PMID 28298427]; ADRM1 (BioGRID) [PMID 35831314]; ADSS2 (BioGRID) [PMID 27684187]; AFDN (IntAct/BioGRID) [PMID 17353931, 23444366, 36931259]; AFTPH (IntAct/BioGRID) [PMID 36931259].
YWHAQ interacts with AGAP1 (IntAct/BioGRID) [PMID 28514442, 33961781]; AGFG1 (IntAct/BioGRID) [PMID 36931259]; AGR2 (BioGRID) [PMID 30575818]; AGTR1 (IntAct/BioGRID) [PMID 28298427]; AHCY (BioGRID) [PMID 15161933]; AIFM1 (DIP) [PMID 26455799]; AIMP2 (BioGRID) [PMID 35546148]; AKAP11 (IntAct/BioGRID) [PMID 36931259]; AKAP13 (IntAct/BioGRID) [PMID 28514442, 33961781, 36931259]; AKT1S1 (IntAct/BioGRID) [PMID 15161933, 23444366, 28514442, 33961781]; ALB (BioGRID) [PMID 33961781]; ALDH7A1 (BioGRID) [PMID 22863883]; ALS2 (IntAct/BioGRID) [PMID 28514442, 33961781, 36931259]; AMOTL2 (IntAct/BioGRID) [PMID 28514442, 33961781]; AMPD2 (IntAct/BioGRID) [PMID 36931259]; ANG (IntAct) [PMID 28777577]; ANKRD17 (IntAct/BioGRID) [PMID 36931259]; ANKRD18A (BioGRID) [PMID 20618440]; ANKRD26 (IntAct/BioGRID) [PMID 36931259]; ANKRD55 (BioGRID) [PMID 31620119]; ANKS1A (IntAct/BioGRID) [PMID 28514442, 33961781, 36931259]; ANLN (BioGRID) [PMID 31586073]; ANXA1 (BioGRID) [PMID 15161933]; ANXA2 (BioGRID) [PMID 15161933]; APC (IntAct/BioGRID) [PMID 15161933, 36931259].
YWHAQ interacts with API5 (BioGRID) [PMID 27684187, 35831314]; APP (BioGRID) [PMID 16049941]; APPL1 (BioGRID) [PMID 35271311]; AR (BioGRID) [PMID 11266503]; ARAF (IntAct/BioGRID) [PMID 25852190, 29777862, 31980649, 32707033, 35271311, 36931259]; ARAP2 (IntAct/BioGRID) [PMID 36931259]; ARHGAP10 (BioGRID) [PMID 15161933]; ARHGAP19 (IntAct/BioGRID) [PMID 28514442, 33961781, 36931259]; ARHGAP21 (IntAct/BioGRID) [PMID 28514442, 33961781, 35271311, 36931259]; ARHGAP23 (BioGRID) [PMID 23444366]; ARHGAP32 (IntAct/BioGRID) [PMID 28514442, 33961781, 36931259]; ARHGEF16 (IntAct/BioGRID) [PMID 15161933, 28514442, 33961781, 36931259]; ARHGEF2 (IntAct/BioGRID) [PMID 14970201, 28514442, 29089450, 33961781, 36931259]; ARHGEF28 (IntAct/BioGRID) [PMID 36931259]; ARHGEF4 (IntAct/BioGRID) [PMID 33961781, 36931259]; ARHGEF5 (IntAct/BioGRID) [PMID 36931259]; ARL1 (BioGRID) [PMID 35271311]; ARL14EP (BioGRID) [PMID 35271311]; ARL2BP (DIP/BioGRID) [PMID 26455799, 35271311]; ARL3 (IntAct/DIP/BioGRID) [PMID 26455799, 35271311]; ARL6IP5 (BioGRID) [PMID 35271311]; ARL6IP6 (BioGRID) [PMID 35271311]; ARL8A (BioGRID) [PMID 35271311]; ARL8B (BioGRID) [PMID 35271311]; ARRB1 (IntAct/BioGRID) [PMID 17620599].
YWHAQ interacts with ARRB2 (IntAct/BioGRID) [PMID 17620599]; ARRDC3 (BioGRID) [PMID 29416926]; ATAT1 (IntAct/BioGRID) [PMID 28514442, 33961781, 36931259]; ATF1 (BioGRID) [PMID 25192599]; ATG16L1 (BioGRID) [PMID 30196744]; ATG9A (IntAct/BioGRID) [PMID 28514442, 33961781]; ATP5F1A (BioGRID) [PMID 15161933, 20618440]; ATP5F1B (BioGRID) [PMID 20618440]; ATXN1 (IntAct/BioGRID) [PMID 25959826, 32814053, 36931259]; ATXN2L (IntAct/BioGRID) [PMID 36931259]; AURKB (BioGRID) [PMID 36736316]; BAD (IntAct/BioGRID/HPRD) [PMID 8929531, 9369453, 10611223, 11697890, 15280438, 15694340 and 5 more]; BAG1 (BioGRID) [PMID 34428256]; BAG3 (BioGRID) [PMID 23824909]; BAIAP2 (IntAct/BioGRID) [PMID 28514442, 33961781, 35271311, 36931259]; BANK1 (BioGRID) [PMID 20618440]; BAP1 (BioGRID) [PMID 29686263, 35446349]; BAX (BioGRID/HPRD) [PMID 12426317]; BAZ1A (IntAct/BioGRID) [PMID 28514442, 33961781]; BCAP31 (BioGRID) [PMID 15161933]; BCAR1 (BioGRID) [PMID 35271311]; BCL2L1 (BioGRID) [PMID 27684187]; BCR (IntAct/BioGRID/HPRD) [PMID 16045749, 36931259]; BICC1 (IntAct/BioGRID) [PMID 36931259]; BLTP3B (IntAct/BioGRID) [PMID 35271311, 36931259].
YWHAQ interacts with BMI1 (IntAct) [PMID 34316702]; BMPR1A (BioGRID) [PMID 27684187]; BORCS5 (IntAct/BioGRID) [PMID 36931259]; BRAF (IntAct/BioGRID/HPRD) [PMID 8668348, 10854065, 15324660, 17353931, 17979178, 18332145 and 8 more]; BRCA1 (BioGRID) [PMID 26831064]; BRD1 (IntAct/BioGRID) [PMID 36931259]; BRD4 (BioGRID) [PMID 31239290]; BTF3 (BioGRID) [PMID 33644029]; BTRC (BioGRID) [PMID 36199071]; C19orf47 (IntAct/BioGRID) [PMID 36931259]; C1QBP (BioGRID) [PMID 35831314]; C2orf49 (IntAct/BioGRID) [PMID 28514442, 33961781]; C6orf132 (IntAct/BioGRID) [PMID 36931259]; CABIN1 (BIND/IntAct/BioGRID) [PMID 15902271]; CACNA1S (BioGRID) [PMID 20618440]; CACNG2 (HPRD) [PMID 15902271]; CAD (BioGRID) [PMID 35831314]; CALM1 (BioGRID) [PMID 15161933, 20618440]; CALM2 (BioGRID) [PMID 15161933, 20618440]; CALM3 (BioGRID) [PMID 15161933, 20618440]; CALML5 (IntAct/BioGRID) [PMID 17353931]; CALU (IntAct/BioGRID) [PMID 36931259]; CAMK2A (BioGRID) [PMID 18292392]; CAMKK1 (IntAct/BioGRID) [PMID 23444366, 32707033]; CAMSAP1 (IntAct/BioGRID) [PMID 36931259].
YWHAQ interacts with CAMSAP2 (IntAct/BioGRID) [PMID 28514442, 33961781, 35271311, 36931259]; CAMSAP3 (IntAct/BioGRID) [PMID 35271311, 36931259]; CAPN1 (BioGRID) [PMID 22863883]; CAPN3 (HPRD) [PMID 15324660]; CAPNS1 (BioGRID) [PMID 22863883]; CAPZB (BioGRID) [PMID 35271311]; CARMIL2 (IntAct/BioGRID) [PMID 36931259]; CBARP (IntAct/BioGRID) [PMID 28514442, 33961781, 36931259]; CBL (BIND/IntAct/BioGRID/HPRD) [PMID 8663231, 9092538, 11024037, 11697890, 15094368, 19380743 and 1 more]; CBLL1 (BioGRID) [PMID 15161933]; CBX4 (IntAct/BioGRID) [PMID 21282530, 26496610, 27705803, 36931259]; CBY1 (IntAct/BioGRID) [PMID 28514442, 33961781]; CCAR1 (BioGRID) [PMID 12816952]; CCAR2 (BioGRID) [PMID 35831314]; CCDC125 (IntAct/BioGRID) [PMID 32296183]; CCDC18 (IntAct/BioGRID) [PMID 36931259]; CCDC6 (IntAct/BioGRID) [PMID 36931259]; CCDC61 (IntAct) [PMID 31789463]; CCDC8 (IntAct/BioGRID) [PMID 24711643, 36931259]; CCDC88A (IntAct/BioGRID) [PMID 35271311, 36931259]; CCDC88C (IntAct/BioGRID) [PMID 36931259]; CCNF (BioGRID) [PMID 33729478]; CCNK (BioGRID) [PMID 35271311]; CCP110 (IntAct/BioGRID) [PMID 36931259]; CCSER1 (IntAct/BioGRID) [PMID 36931259].
YWHAQ interacts with CCSER2 (IntAct/BioGRID) [PMID 28514442, 33961781, 36931259]; CD74 (IntAct/BioGRID) [PMID 30833792]; CDC14A (IntAct/BioGRID) [PMID 36931259]; CDC25A (IntAct/BioGRID) [PMID 14559997, 15161933, 19289404, 28330616]; CDC25B (IntAct/BioGRID/HPRD) [PMID 10713667, 15629715, 26496610, 28514442, 33961781]; CDC25C (IntAct/BioGRID/HPRD) [PMID 9543386, 15629715, 15791647, 27880917, 28675297, 35271311 and 1 more]; CDC37 (IntAct/BioGRID) [PMID 24189400, 35831314]; CDC42BPA (IntAct/BioGRID) [PMID 36931259]; CDC42EP1 (IntAct/BioGRID) [PMID 36931259]; CDC5L (IntAct/BioGRID) [PMID 17043677, 31413325]; CDC73 (BioGRID) [PMID 27462432]; CDCA7 (BioGRID) [PMID 26186194]; CDK11B (BIND/BioGRID/HPRD) [PMID 15883043]; CDK14 (IntAct/BioGRID/HPRD) [PMID 16775625, 36931259]; CDK16 (IntAct/BioGRID) [PMID 9197417, 32707033]; CDK17 (IntAct/BioGRID) [PMID 15161933, 28514442, 33961781, 36931259]; CDK18 (IntAct/BioGRID) [PMID 15161933, 23444366, 33961781, 36931259]; CDK2 (BioGRID) [PMID 21319273]; CDK3 (BioGRID) [PMID 36736316]; CDK7 (BioGRID) [PMID 36042349]; CDKN1A (BioGRID) [PMID 20086099]; CDKN1B (IntAct/BioGRID/HPRD) [PMID 12042314, 17470459, 18281517]; CDKN2A (IntAct/BioGRID) [PMID 36931259]; CDR2 (IntAct/BioGRID) [PMID 36931259]; CDR2L (IntAct/BioGRID) [PMID 33961781, 36931259].
YWHAQ interacts with CDSN (BioGRID) [PMID 33961781]; CEP112 (IntAct/BioGRID) [PMID 28514442, 33961781, 36931259]; CEP131 (IntAct/BioGRID) [PMID 36931259]; CEP162 (IntAct/BioGRID) [PMID 36931259]; CEP170 (IntAct/BioGRID) [PMID 15161933, 23444366, 35709258, 36931259]; CEP170B (IntAct/BioGRID) [PMID 36931259]; CEP192 (IntAct/BioGRID) [PMID 36931259]; CEP250 (BioGRID) [PMID 20618440]; CEP350 (IntAct/BioGRID) [PMID 36931259]; CEP63 (IntAct) [PMID 35709258]; CEP85L (IntAct/BioGRID) [PMID 36931259]; CEP89 (IntAct/BioGRID) [PMID 28514442, 33961781, 36931259]; CEP95 (IntAct/BioGRID) [PMID 28514442, 33961781, 36931259]; CFAP36 (DIP) [PMID 26455799]; CFAP410 (IntAct/BioGRID) [PMID 28514442, 33961781]; CFL1 (BioGRID) [PMID 15161933]; CFTR (IntAct) [PMID 29924966, 31324722, 36012204]; CGN (IntAct/BioGRID) [PMID 28514442, 33961781, 36931259]; CGNL1 (IntAct/BioGRID) [PMID 36931259]; CHAF1A (BioGRID) [PMID 21209461]; CHEK1 (IntAct/BioGRID) [PMID 36931259]; CHMP4B (BioGRID) [PMID 31586073]; CHMP4C (BioGRID) [PMID 31586073]; CIC (IntAct/BioGRID) [PMID 29844126, 36931259]; CKB (BioGRID) [PMID 35831314].
YWHAQ interacts with CKM (BioGRID) [PMID 15161933]; CLASP1 (IntAct/BioGRID) [PMID 28514442, 33961781, 35271311, 36931259]; CLASP2 (IntAct/BioGRID) [PMID 28514442, 33961781, 35271311, 36931259]; CLK2 (IntAct/BioGRID) [PMID 28514442, 33294266, 33961781]; CLK3 (IntAct/BioGRID) [PMID 28514442, 33961781]; CLPB (BioGRID) [PMID 35831314]; CLTC (BioGRID) [PMID 15161933]; CNKSR3 (IntAct/BioGRID) [PMID 36931259]; CNOT4 (IntAct/BioGRID) [PMID 36931259]; COBLL1 (IntAct/BioGRID) [PMID 28514442, 36931259]; COPE (BioGRID) [PMID 27684187]; COPS4 (BioGRID) [PMID 15161933]; CPS1 (BioGRID) [PMID 20618440]; CRK (BioGRID) [PMID 19380743]; CRTC1 (IntAct/BioGRID) [PMID 28514442, 33961781, 35271311, 36931259]; CRTC2 (IntAct/BioGRID) [PMID 15454081, 17353931, 23444366, 28514442, 33961781, 35271311 and 1 more]; CRTC3 (IntAct/BioGRID) [PMID 28514442, 33961781, 36931259]; CRY1 (BioGRID) [PMID 25756610]; CRY2 (BioGRID) [PMID 25756610]; CSE1L (BioGRID) [PMID 15161933]; CSNK1A1 (BioGRID/HPRD) [PMID 9360956, 27684187]; CSNK1E (IntAct/BioGRID) [PMID 36931259]; CSNK2A1 (HPRD) [PMID 14675149]; CTBP1 (IntAct) [PMID 31041561]; CTNNB1 (BioGRID) [PMID 27684187].
YWHAQ interacts with CTNND1 (IntAct/BioGRID) [PMID 36931259]; CTPS1 (BioGRID) [PMID 15161933]; CUL2 (IntAct/BioGRID) [PMID 21145461]; CUL3 (IntAct/BioGRID) [PMID 21145461]; CUL7 (BioGRID) [PMID 24711643]; CYLD (IntAct/BioGRID) [PMID 27591049, 36931259]; DAB2IP (BioGRID) [PMID 17389591]; DACT1 (IntAct) [PMID 21262972]; DAPK1 (BioGRID) [PMID 12911633]; DAPK3 (IntAct/BioGRID) [PMID 36931259]; DCLK1 (IntAct/BioGRID) [PMID 36931259]; DCLK2 (IntAct/BioGRID) [PMID 32707033]; DCP1A (IntAct/BioGRID) [PMID 36931259]; DCPS (BioGRID) [PMID 15161933]; DDA1 (BioGRID) [PMID 37689310]; DDRGK1 (BioGRID) [PMID 32807901]; DDX1 (BioGRID) [PMID 15161933]; DDX24 (BioGRID) [PMID 35864588]; DDX39A (BioGRID) [PMID 35831314]; DDX3X (BioGRID) [PMID 15161933]; DDX6 (IntAct/BioGRID) [PMID 17353931]; DENND1A (IntAct/BioGRID) [PMID 36931259]; DENND1B (IntAct/BioGRID) [PMID 36931259]; DENND2B (IntAct/BioGRID) [PMID 36931259]; DENND2C (IntAct/BioGRID) [PMID 28514442, 33961781].
YWHAQ interacts with DENND4A (IntAct/BioGRID) [PMID 17353931, 28514442, 33961781, 35271311, 36931259]; DENND4C (IntAct/BioGRID) [PMID 28514442, 33961781, 36931259]; DES (BioGRID) [PMID 20618440]; DFFA (IntAct) [PMID 17353931]; DHX9 (BioGRID) [PMID 15161933]; DIAPH1 (BIND) [PMID 15883043]; DISC1 (IntAct/BioGRID) [PMID 17043677, 31413325]; DLD (IntAct/BioGRID) [PMID 29128334]; DLG5 (IntAct/BioGRID) [PMID 28514442, 33961781]; DLST (IntAct/BioGRID) [PMID 29128334]; DMTN (IntAct/BioGRID) [PMID 33961781, 36931259]; DMWD (IntAct/BioGRID) [PMID 28514442, 33961781]; DNAAF9 (DIP) [PMID 26455799]; DNAH7 (IntAct/BioGRID) [PMID 36931259]; DNM1L (IntAct/BioGRID) [PMID 29128334, 36931259]; DNMBP (IntAct/BioGRID) [PMID 36931259]; DNMT1 (BioGRID) [PMID 15161933]; DOCK11 (IntAct/BioGRID) [PMID 28514442, 33961781, 35271311, 36931259]; DOCK7 (IntAct/BioGRID) [PMID 36931259]; DOP1A (IntAct/BioGRID) [PMID 36931259]; DPF3 (BioGRID) [PMID 35945219]; DPYSL5 (IntAct/BioGRID) [PMID 36931259]; DSC2 (IntAct/BioGRID) [PMID 36931259]; DSG2 (IntAct/BioGRID) [PMID 36931259]; DST (IntAct/BioGRID) [PMID 36931259].
YWHAQ interacts with DTL (BioGRID) [PMID 25154416]; DUSP16 (BioGRID) [PMID 28675297]; DVL2 (BioGRID) [PMID 36398662]; DYNC1H1 (BioGRID) [PMID 15161933]; DYNC1I2 (BioGRID) [PMID 28718761]; DYRK1A (IntAct/BioGRID) [PMID 36931259]; DZIP1 (IntAct/BioGRID) [PMID 36931259]; E2F1 (BioGRID) [PMID 15494392]; E2F8 (IntAct/BioGRID) [PMID 36931259]; ECHS1 (BioGRID) [PMID 22863883]; EDC3 (IntAct/BioGRID) [PMID 17353931, 28514442, 33961781, 36931259]; EEF1A1 (BioGRID) [PMID 20618440]; EEF2 (BioGRID) [PMID 22863883]; EFNB1 (IntAct/BioGRID) [PMID 21988832]; EFTUD2 (BioGRID) [PMID 28515276]; EGFR (IntAct/BioGRID) [PMID 15657067, 20029029, 24189400, 24658140, 25402006, 31980649]; EGLN3 (BioGRID) [PMID 26972000]; EIF3I (IntAct/BioGRID) [PMID 36931259]; EIF4A3 (IntAct/BioGRID/HPRD) [PMID 15324660]; EIF4B (IntAct/BioGRID) [PMID 26344197, 36931259]; EIF4E2 (IntAct/BioGRID) [PMID 36931259]; EIF4G1 (BioGRID) [PMID 35831314]; EIF5 (BioGRID) [PMID 22863883]; ELAVL1 (IntAct) [PMID 18593881]; EMD (BioGRID) [PMID 17620012].
YWHAQ interacts with EML3 (IntAct/BioGRID) [PMID 17353931, 28514442, 33961781]; ENKD1 (IntAct/BioGRID) [PMID 36931259]; ENO1 (BioGRID) [PMID 15161933]; ENTREP1 (IntAct/BioGRID) [PMID 28514442, 33961781]; EPB41 (IntAct/BioGRID/HPRD) [PMID 16368544, 36931259]; EPB41L1 (IntAct/BioGRID/HPRD) [PMID 16368544, 33961781, 36931259]; EPB41L2 (IntAct/BioGRID) [PMID 17353931, 36931259]; EPB41L3 (IntAct/BioGRID/HPRD) [PMID 16368544, 17353931, 23444366, 24366813, 33961781, 36931259]; EPB41L5 (IntAct/BioGRID) [PMID 36931259]; EPN2 (IntAct/BioGRID) [PMID 28514442, 33961781, 36931259]; EPPK1 (IntAct/BioGRID) [PMID 28514442, 33961781]; ERBB2 (IntAct) [PMID 24189400]; ERBIN (IntAct/BioGRID) [PMID 36931259]; ERC1 (IntAct/BioGRID) [PMID 28514442, 33961781, 36931259]; ERRFI1 (IntAct/BioGRID) [PMID 24189400]; ESR1 (IntAct/BioGRID) [PMID 11266503, 31527615, 33731348]; ESR2 (BioGRID) [PMID 11266503, 29509190]; ESRRB (BioGRID) [PMID 24189400]; EXO1 (IntAct/BioGRID) [PMID 22222486, 25833945, 35271311, 36931259]; EXPH5 (IntAct/BioGRID) [PMID 36931259]; EZH2 (BioGRID) [PMID 27634302, 36517590]; F2 (IntAct/BioGRID) [PMID 28514442, 33961781]; FAM117A (IntAct/BioGRID) [PMID 28514442, 33961781, 36931259]; FAM117B (IntAct/BioGRID) [PMID 28514442, 33961781, 36931259]; FAM131B (BioGRID) [PMID 33961781, 36931259].
YWHAQ interacts with FAM13A (IntAct/BioGRID) [PMID 36931259]; FAM163A (BioGRID) [PMID 33961781]; FAM171A1 (IntAct/BioGRID) [PMID 36931259]; FAM171A2 (IntAct/BioGRID) [PMID 36931259]; FAM53B (IntAct/BioGRID) [PMID 28514442, 33961781]; FAM53C (IntAct/BioGRID) [PMID 28514442, 33961781, 35271311, 36931259]; FAM83B (IntAct/BioGRID) [PMID 36931259]; FAM83G (IntAct/BioGRID) [PMID 17353931]; FAM83H (IntAct/BioGRID) [PMID 36931259]; FAM86C1P (BioGRID) [PMID 33961781]; FANCD2 (BioGRID) [PMID 31180492]; FASN (BioGRID) [PMID 15161933]; FBLN1 (IntAct/BioGRID) [PMID 21988832]; FBP1 (BioGRID) [PMID 32041737]; FBXO6 (BioGRID) [PMID 22268729]; FBXW7 (BioGRID) [PMID 33658012]; FBXW8 (BioGRID) [PMID 31343991]; FGA (IntAct/BioGRID) [PMID 28514442, 33961781]; FGB (IntAct/BioGRID) [PMID 28514442, 33961781]; FGD5 (BioGRID) [PMID 33762435]; FGD6 (IntAct/BioGRID) [PMID 28514442, 33961781, 36931259]; FGF11 (BioGRID) [PMID 28027390]; FGG (IntAct/BioGRID) [PMID 28514442, 33961781]; FGR (HPRD) [PMID 10066823]; FN1 (IntAct/BioGRID) [PMID 19738201].
YWHAQ interacts with FOXK1 (IntAct/BioGRID) [PMID 36931259]; FOXO1 (IntAct/BioGRID) [PMID 24419059, 28514442, 33961781, 36931259]; FOXO3 (IntAct/BioGRID) [PMID 11896584, 28514442, 33961781, 36931259]; FOXO6 (IntAct/BioGRID) [PMID 28514442, 33961781]; FRMD5 (IntAct/BioGRID) [PMID 24366813]; FRMD6 (IntAct/BioGRID) [PMID 24366813, 28514442, 33961781, 36931259]; FRYL (IntAct/BioGRID) [PMID 28514442, 33961781, 36931259]; FSCN1 (BioGRID) [PMID 15161933]; FSHR (IntAct/BioGRID/HPRD) [PMID 15196694, 20600589]; FUS (BioGRID) [PMID 25192599]; FXYD1 (BioGRID) [PMID 14597563]; G3BP1 (BioGRID) [PMID 26777405]; G6PD (BioGRID) [PMID 22863883]; GAB1 (IntAct/BioGRID) [PMID 36931259]; GAB2 (IntAct/BioGRID) [PMID 19172738, 28514442, 31980649, 33961781, 36931259]; GABARAP (IntAct) [PMID 20562859]; GAPDH (BioGRID) [PMID 15161933]; GAREM1 (BioGRID) [PMID 33961781]; GARRE1 (IntAct/BioGRID) [PMID 36931259]; GBF1 (IntAct/BioGRID) [PMID 36931259]; GCN1 (BioGRID) [PMID 15161933]; GEM (IntAct/BioGRID) [PMID 30833792]; GIGYF1 (BioGRID) [PMID 23444366]; GJA1 (BioGRID) [PMID 17008717]; GLCCI1 (IntAct/BioGRID) [PMID 28514442, 33961781, 36931259].
YWHAQ interacts with GNAI3 (BioGRID) [PMID 22863883]; GOLGB1 (IntAct/BioGRID) [PMID 36931259]; GP1BA (IntAct) [PMID 19558434]; GPBP1 (IntAct/BioGRID) [PMID 36931259]; GPC1 (BioGRID) [PMID 27576135]; GPSM3 (BioGRID) [PMID 33961781]; GRB2 (IntAct/BioGRID) [PMID 21706016]; GRIP1 (IntAct/BioGRID) [PMID 28514442, 33961781, 36931259]; GRK5 (BioGRID) [PMID 22952844]; GSK3A (IntAct/BioGRID) [PMID 27684187, 36931259]; GTSE1 (IntAct/BioGRID) [PMID 36931259]; H1-0 (BioGRID) [PMID 20618440]; H1-1 (BioGRID) [PMID 35831314]; H1-2 (BioGRID) [PMID 20618440]; H1-3 (BioGRID) [PMID 20618440]; H1-6 (BioGRID) [PMID 20618440]; H2AC11 (BioGRID) [PMID 20618440]; H2AC13 (BioGRID) [PMID 20618440]; H2AC15 (BioGRID) [PMID 20618440]; H2AC16 (BioGRID) [PMID 20618440]; H2AC17 (BioGRID) [PMID 20618440]; H2AC4 (BioGRID) [PMID 27248496]; H2AC8 (BioGRID) [PMID 27248496]; H2AX (BioGRID) [PMID 20618440]; H2BC10 (BioGRID) [PMID 15161933].
YWHAQ interacts with H2BC4 (BioGRID) [PMID 15161933]; H2BC5 (BioGRID) [PMID 20618440]; H2BC6 (BioGRID) [PMID 15161933]; H2BC7 (BioGRID) [PMID 15161933]; H2BC8 (BioGRID) [PMID 15161933]; H3C13 (BioGRID) [PMID 18059471]; H3C14 (BioGRID) [PMID 18059471]; H3C15 (BioGRID) [PMID 18059471]; H4C1 (BioGRID) [PMID 15161933, 20618440, 27248496]; H4C11 (BioGRID) [PMID 15161933, 20618440, 27248496]; H4C12 (BioGRID) [PMID 15161933, 20618440, 27248496]; H4C13 (BioGRID) [PMID 15161933, 20618440, 27248496]; H4C14 (BioGRID) [PMID 15161933, 20618440, 27248496]; H4C15 (BioGRID) [PMID 15161933, 20618440, 27248496]; H4C16 (BioGRID) [PMID 15161933, 20618440, 27248496]; H4C2 (BioGRID) [PMID 15161933, 20618440, 27248496]; H4C3 (BioGRID) [PMID 15161933, 20618440, 27248496]; H4C4 (BioGRID) [PMID 15161933, 20618440, 27248496]; H4C5 (BioGRID) [PMID 15161933, 20618440, 27248496]; H4C6 (BioGRID) [PMID 15161933, 20618440, 27248496]; H4C8 (BioGRID) [PMID 15161933, 20618440, 27248496]; H4C9 (BioGRID) [PMID 15161933, 20618440, 27248496]; HADHA (BioGRID) [PMID 15161933]; HAT1 (BioGRID) [PMID 15161933]; HAX1 (HPRD) [PMID 9058808].
YWHAQ interacts with HBB (IntAct/BioGRID) [PMID 28514442, 33961781]; HDAC3 (BioGRID) [PMID 21624135]; HDAC4 (IntAct/BioGRID) [PMID 11470791, 15161933, 15964851, 17470459, 18045992, 22466704 and 9 more]; HDAC5 (IntAct/BioGRID) [PMID 15367659, 20716686, 21081666, 22649097, 23393134, 23752268 and 2 more]; HDAC6 (BioGRID) [PMID 35676659]; HDAC7 (IntAct/BioGRID/HPRD) [PMID 15161933, 16956611, 16980613, 17369396, 23752268, 28514442 and 1 more]; HDGF (BioGRID) [PMID 35831314]; HECTD1 (IntAct/BioGRID) [PMID 23444366, 36931259]; HECTD4 (IntAct/BioGRID) [PMID 28514442, 33961781]; HEXIM1 (BioGRID) [PMID 29845934]; HIBADH (BioGRID) [PMID 31536960]; HIVEP2 (IntAct/BioGRID) [PMID 28514442, 33961781]; HIVEP3 (IntAct) [PMID 34341191]; HJURP (IntAct/BioGRID) [PMID 36931259]; HMGCS2 (BioGRID) [PMID 20618440]; HNRNPA1 (BioGRID) [PMID 15161933, 25324306]; HNRNPA2B1 (BioGRID) [PMID 20618440]; HNRNPC (BioGRID) [PMID 15161933, 20618440]; HNRNPF (BioGRID) [PMID 15161933, 35831314]; HNRNPH1 (BioGRID) [PMID 15161933]; HNRNPK (BioGRID) [PMID 15161933, 35831314]; HNRNPL (BioGRID) [PMID 35831314]; HNRNPU (BioGRID) [PMID 35831314]; HNRNPUL1 (IntAct/BioGRID) [PMID 36931259]; HOMEZ (IntAct/BioGRID) [PMID 28514442, 33961781].
YWHAQ interacts with HOOK3 (BioGRID) [PMID 28718761]; HSF1 (BioGRID) [PMID 36339263]; HSP90AA1 (BioGRID) [PMID 35831314]; HSP90AB1 (BioGRID) [PMID 35831314]; HSPA1A (IntAct/BioGRID/HPRD) [PMID 15324660, 32687490]; HSPA1B (IntAct/BioGRID/HPRD) [PMID 15324660, 32687490]; HSPA4 (BioGRID) [PMID 35831314]; HSPA7 (BioGRID) [PMID 32687490]; HSPA8 (IntAct/BioGRID/HPRD) [PMID 15324660, 27684187, 32687490]; HSPB1 (IntAct/BioGRID) [PMID 20618440, 25277244]; HSPH1 (BioGRID) [PMID 35831314]; HUS1 (BioGRID) [PMID 15161933]; IARS2 (BioGRID) [PMID 15161933]; IFI16 (BioGRID) [PMID 31665637]; IGF1R (BioGRID) [PMID 27684187]; IGF2BP3 (BioGRID) [PMID 35031058]; IGHG1 (IntAct) [PMID 28514442]; IGHG2 (IntAct) [PMID 28514442]; IGHM (IntAct/BioGRID) [PMID 28514442, 33961781]; IGLC7 (IntAct) [PMID 28514442]; ILF3 (BioGRID) [PMID 35831314]; INA (IntAct/BioGRID) [PMID 36931259]; ING1 (IntAct/BioGRID/HPRD) [PMID 16581770]; INPP5F (IntAct/BioGRID) [PMID 36931259]; INS (BioGRID) [PMID 32457219].
YWHAQ interacts with IPO9 (IntAct/BioGRID) [PMID 36931259]; IQGAP1 (BioGRID) [PMID 15161933, 35831314]; IQSEC2 (IntAct/BioGRID) [PMID 36931259]; IRS1 (IntAct/BioGRID) [PMID 30240640, 36931259]; IRS2 (IntAct/BioGRID) [PMID 15161933, 17353931, 28514442, 33961781, 36931259]; IRS4 (IntAct/BioGRID) [PMID 25036637, 36931259]; ITCH (BioGRID) [PMID 31015455]; ITGB4 (HPRD) [PMID 12919677]; ITPRID2 (IntAct/BioGRID) [PMID 21988832, 28514442, 33961781, 36931259]; IVNS1ABP (IntAct/BioGRID) [PMID 36931259]; JCAD (IntAct/BioGRID) [PMID 36931259]; JUN (IntAct) [PMID 25609649]; KANK1 (IntAct/BioGRID) [PMID 18458160, 19559006]; KATNIP (IntAct) [PMID 26714646]; KCNK15 (HPRD) [PMID 12433946]; KCNK3 (HPRD) [PMID 12433946]; KCNK9 (HPRD) [PMID 12433946]; KCNQ5 (IntAct/BioGRID) [PMID 36931259]; KCTD15 (BioGRID) [PMID 29665387]; KCTD9 (BioGRID) [PMID 36055981]; KDM5B (IntAct/BioGRID) [PMID 36931259]; KIAA0930 (IntAct/BioGRID) [PMID 17353931, 26186194, 28514442, 33961781, 36931259]; KIAA1549 (BioGRID) [PMID 17353931, 17979178, 18332145, 27034005, 27684187, 28514442 and 5 more]; KIAA1671 (IntAct/BioGRID) [PMID 36931259]; KIF13B (IntAct/BioGRID) [PMID 36931259].
YWHAQ interacts with KIF14 (IntAct/BioGRID) [PMID 36931259]; KIF1B (IntAct/BioGRID) [PMID 28514442, 29395067, 33961781, 35271311, 36931259]; KIF1C (IntAct/BioGRID) [PMID 21988832, 28514442, 33961781, 36931259]; KIF21B (IntAct/BioGRID) [PMID 28514442, 33961781]; KIF23 (IntAct/BioGRID) [PMID 15161933, 17353931, 28514442, 31586073, 33961781, 35271311 and 1 more]; KIF26B (IntAct/BioGRID) [PMID 36931259]; KIF5A (IntAct/BioGRID) [PMID 28514442, 33961781]; KIF5B (IntAct/BioGRID/HPRD) [PMID 15324660, 17353931, 28514442, 33961781, 35271311, 35831314 and 1 more]; KIF5C (IntAct/BioGRID) [PMID 17353931, 28514442, 33961781]; KLC1 (IntAct/BioGRID) [PMID 28514442, 33961781, 35271311, 35831314, 36931259]; KLC2 (IntAct/BioGRID/HPRD) [PMID 15324660, 17353931, 28514442, 33961781, 35271311, 36931259]; KLC3 (IntAct/BioGRID/HPRD) [PMID 15324660, 28514442, 33961781]; KLC4 (IntAct/BioGRID) [PMID 17353931, 28514442, 33961781, 35271311, 36931259]; KLHDC2 (IntAct/BioGRID) [PMID 36931259]; KMT2A (IntAct/BioGRID) [PMID 36931259]; KMT5B (IntAct/BioGRID) [PMID 17353931]; KPNA4 (IntAct) [PMID 22810585]; KRAS (BioGRID) [PMID 35271311]; KRT1 (IntAct/BioGRID/HPRD) [PMID 15324660]; KRT17 (BioGRID) [PMID 20618440]; KRT18 (IntAct/BioGRID) [PMID 9524113, 10954706, 20618440, 36931259]; KRT19 (IntAct/BioGRID) [PMID 36931259]; KRT8 (IntAct/BioGRID) [PMID 20618440, 36931259]; KRT9 (IntAct/BioGRID/HPRD) [PMID 15324660]; KSR1 (IntAct/BioGRID) [PMID 28514442, 33961781, 36931259].
YWHAQ interacts with KSR2 (IntAct/BioGRID) [PMID 32707033]; LARP1 (IntAct/BioGRID/HPRD) [PMID 15324660, 17353931, 35271311, 35831314, 36931259]; LARP1B (IntAct/BioGRID) [PMID 36931259]; LARS2 (BioGRID) [PMID 15161933]; LATS1 (IntAct/BioGRID) [PMID 28514442, 33961781, 36931259]; LCA5 (IntAct/BioGRID) [PMID 26638075]; LCK (BioGRID) [PMID 19010391]; LDHA (BioGRID) [PMID 15161933]; LDHB (BioGRID) [PMID 22863883]; LGALS9 (BioGRID) [PMID 31995728]; LIMA1 (IntAct/BioGRID) [PMID 15161933, 36931259]; LMBR1L (BioGRID) [PMID 31073040]; LMNA (BioGRID) [PMID 15161933, 20618440]; LMNB1 (BioGRID) [PMID 15161933, 35831314]; LMO7 (IntAct/BioGRID) [PMID 15161933, 35271311, 36931259]; LNP1 (BioGRID) [PMID 33961781]; LPIN3 (IntAct/BioGRID) [PMID 36931259]; LRBA (BioGRID) [PMID 35831314]; LRFN4 (IntAct) [PMID 22677168]; LRPPRC (BioGRID) [PMID 35831314]; LRRK2 (IntAct/BioGRID) [PMID 20642453, 22612223, 23075850, 24351927, 24510904, 24947832 and 3 more]; LSR (IntAct/BioGRID) [PMID 28514442, 33961781, 36931259]; LUC7L2 (IntAct/BioGRID) [PMID 17353931, 34907164]; LUZP1 (IntAct/BioGRID) [PMID 36931259]; LYST (IntAct/BioGRID/HPRD) [PMID 11984006, 36931259].
YWHAQ interacts with MAB21L2 (IntAct/BioGRID) [PMID 30833792]; MACF1 (IntAct/BioGRID) [PMID 36931259]; MACIR (IntAct/BioGRID) [PMID 28514442, 33961781, 36931259]; MAGOH (IntAct/BioGRID/HPRD) [PMID 15324660, 17353931]; MAML2 (BioGRID) [PMID 33961781, 35271311, 36931259]; MAP2 (IntAct/BioGRID) [PMID 36931259]; MAP2K1 (IntAct/BioGRID) [PMID 31980649, 32707033, 35271311, 36931259]; MAP2K2 (IntAct/BioGRID) [PMID 31980649, 32707033, 35271311, 36931259]; MAP3K1 (BioGRID) [PMID 21152872]; MAP3K10 (IntAct/BioGRID) [PMID 36931259]; MAP3K12 (BioGRID) [PMID 36736316]; MAP3K2 (IntAct/BioGRID) [PMID 26496610, 28514442, 32707033, 33961781, 36736316, 36931259]; MAP3K20 (IntAct/BioGRID) [PMID 28514442, 33961781, 36931259]; MAP3K21 (IntAct/BioGRID) [PMID 28514442, 32707033, 33961781, 36931259]; MAP3K3 (IntAct/DIP/BioGRID/HPRD) [PMID 14743216, 28514442, 33961781, 36736316, 36931259]; MAP3K5 (IntAct/BioGRID/HPRD) [PMID 15023544, 17389591]; MAP3K9 (IntAct/BioGRID) [PMID 36931259]; MAP4 (BioGRID) [PMID 35831314]; MAP7 (IntAct/BioGRID) [PMID 36931259]; MAP7D1 (IntAct/BioGRID) [PMID 36931259]; MAP7D3 (IntAct/BioGRID) [PMID 36931259]; MAPKAP1 (IntAct/BioGRID) [PMID 36931259]; MAPKAPK5 (BioGRID) [PMID 36736316]; MAPT (IntAct/BioGRID) [PMID 15650334, 26269332, 31413325, 32812023, 35063084, 36634849]; MARK1 (IntAct/BioGRID) [PMID 28514442, 33961781, 36736316].
YWHAQ interacts with MARK2 (IntAct/BioGRID) [PMID 15161933, 17353931, 19011111, 19553522, 28514442, 32707033 and 5 more]; MARK3 (IntAct/BioGRID) [PMID 15161933, 17353931, 20642453, 28514442, 29089450, 32707033 and 4 more]; MAST2 (IntAct/BioGRID) [PMID 36931259]; MAST4 (IntAct/BioGRID) [PMID 36931259]; MAT2B (BioGRID) [PMID 22863883]; MATR3 (IntAct/BioGRID) [PMID 36931259]; MCCC1 (IntAct/BioGRID) [PMID 36931259]; MCFD2 (BioGRID) [PMID 26344197]; MCM2 (BioGRID) [PMID 25963833]; MCM3 (BioGRID) [PMID 15161933]; MCRIP1 (IntAct/BioGRID) [PMID 36931259]; MDM2 (BioGRID) [PMID 16943424, 20086099]; MDM4 (IntAct/BioGRID/HPRD) [PMID 16511560, 17110929, 18356162, 29523541]; MED1 (BioGRID) [PMID 11266503]; MEF2D (IntAct/BioGRID/HPRD) [PMID 11433030]; MEFV (IntAct) [PMID 15934090]; MELK (IntAct/BioGRID) [PMID 35271311, 36931259]; MEPCE (BioGRID) [PMID 29845934]; MERTK (BioGRID) [PMID 36736316]; METTL14 (IntAct/BioGRID) [PMID 29507755]; MEX3C (IntAct) [PMID 22863774]; MFF (BioGRID) [PMID 23444366]; MIEF1 (IntAct/BioGRID) [PMID 36931259]; MIIP (IntAct/BioGRID) [PMID 28514442, 33961781, 36931259]; MINK1 (IntAct/BioGRID) [PMID 36931259].